Organism: Mus musculus
Source: Alliance of Genome Resources disease annotations
Evidence codes: IEA electronic annotation

Associated genes (3):
- Prkag1 (protein kinase, AMP-activated, gamma 1 non-catalytic subunit): implicated via orthology, IEA based on SNF4 (Sce)
- Prkag2 (protein kinase, AMP-activated, gamma 2 non-catalytic subunit): implicated via orthology, IEA based on PRKAG2 (Hsa), SNF4 (Sce)
- Prkag3 (protein kinase, AMP-activated, gamma 3 non-catalytic subunit): implicated via orthology, IEA based on SNF4 (Sce)

Disease: lethal congenital glycogen storage disease of heart
A glycogen storage disease characterized by glycogenosis confined to the heart, hypoglycemia and cyanosis, and has material basis in autosomal dominant inheritance of heterozygous mutation in the gene encoding the noncatalytic gamma-2 subunit of AMP-activated protein kinase (PRKAG2) on chromosome 7q36.
Identifier: DOID:0090101
Synonyms: fatal congenital hypertrophic cardiomyopathy due to glycogenosis; fatal congenital hypertrophic cardiomyopathy due to GSD; fatal congenital nonlysosomal cardiac glycogenosis; glycogen storage disease of heart; phosphorylase kinase deficiency of heart
Parent terms: is a physical disorder; is a heart disease; is a glycogen storage disease
